Organism: Homo sapiens
Source: Harmonizome dataset Reactome Pathways 2024
Set type: pathway
Association: protein-pathway associations from curated pathways
Measurement: association by literature curation

Genes (148):
- ACAD9 (acyl-CoA dehydrogenase family member 9)
- BCS1L (BCS1 ubiquinol-cytochrome c reductase complex chaperone)
- CMC1 (C-X9-C motif containing 1)
- COA1 (cytochrome c oxidase assembly factor 1)
- COA3 (cytochrome c oxidase assembly factor 3)
- COA5 (cytochrome c oxidase assembly factor 5)
- COQ10A (coenzyme Q10A)
- COQ10B (coenzyme Q10B)
- COX11 (cytochrome c oxidase copper chaperone COX11)
- COX14 (cytochrome c oxidase assembly factor COX14)
- COX15 (cytochrome c oxidase assembly factor COX15)
- COX16 (cytochrome c oxidase assembly factor COX16)
- COX17 (cytochrome c oxidase copper chaperone COX17)
- COX18 (cytochrome c oxidase assembly factor COX18)
- COX19 (cytochrome c oxidase assembly factor COX19)
- COX20 (cytochrome c oxidase assembly factor COX20)
- COX4I1 (cytochrome c oxidase subunit 4I1)
- COX4I2 (cytochrome c oxidase subunit 4I2)
- COX5A (cytochrome c oxidase subunit 5A)
- COX5B (cytochrome c oxidase subunit 5B)
- COX6A1 (cytochrome c oxidase subunit 6A1)
- COX6A2 (cytochrome c oxidase subunit 6A2)
- COX6B1 (cytochrome c oxidase subunit 6B1)
- COX6B2 (cytochrome c oxidase subunit 6B2)
- COX6C (cytochrome c oxidase subunit 6C)
- COX7A1 (cytochrome c oxidase subunit 7A1)
- COX7A2 (cytochrome c oxidase subunit 7A2)
- COX7A2L (cytochrome c oxidase subunit 7A2 like)
- COX7B (cytochrome c oxidase subunit 7B)
- COX7C (cytochrome c oxidase subunit 7C)
- COX8A (cytochrome c oxidase subunit 8A)
- COX8C (cytochrome c oxidase subunit 8C)
- COXFA4 (cytochrome c oxidase associated subunit FA4)
- CYC1 (cytochrome c1)
- CYCS (cytochrome c, somatic)
- DMAC1 (distal membrane arm assembly component 1)
- DMAC2 (distal membrane arm assembly component 2)
- ECSIT (ECSIT signaling integrator)
- ETFA (electron transfer flavoprotein subunit alpha)
- ETFB (electron transfer flavoprotein subunit beta)
- ETFDH (electron transfer flavoprotein dehydrogenase)
- FOXRED1 (FAD dependent oxidoreductase domain containing 1)
- FXN (frataxin)
- GOT1 (glutamic-oxaloacetic transaminase 1)
- GOT2 (glutamic-oxaloacetic transaminase 2)
- HCCS (holocytochrome c synthase)
- HIGD1A (HIG1 hypoxia inducible domain family member 1A)
- HIGD1C (HIG1 hypoxia inducible domain family member 1C)
- HIGD2A (HIG1 hypoxia inducible domain family member 2A)
- HSCB (HscB mitochondrial iron-sulfur cluster cochaperone)
- HSPA9 (heat shock protein family A (Hsp70) member 9)
- ISCU (iron-sulfur cluster assembly enzyme)
- LETM1 (leucine zipper and EF-hand containing transmembrane protein 1)
- LYRM2 (LYR motif containing 2)
- LYRM4 (LYR motif containing 4)
- LYRM7 (LYR motif containing 7)
- MDH1 (malate dehydrogenase 1)
- MDH2 (malate dehydrogenase 2)
- NDUFA1 (NADH:ubiquinone oxidoreductase subunit A1)
- NDUFA10 (NADH:ubiquinone oxidoreductase subunit A10)
- NDUFA11 (NADH:ubiquinone oxidoreductase subunit A11)
- NDUFA12 (NADH:ubiquinone oxidoreductase subunit A12)
- NDUFA13 (NADH:ubiquinone oxidoreductase subunit A13)
- NDUFA2 (NADH:ubiquinone oxidoreductase subunit A2)
- NDUFA3 (NADH:ubiquinone oxidoreductase subunit A3)
- NDUFA5 (NADH:ubiquinone oxidoreductase subunit A5)
- NDUFA6 (NADH:ubiquinone oxidoreductase subunit A6)
- NDUFA7 (NADH:ubiquinone oxidoreductase subunit A7)
- NDUFA8 (NADH:ubiquinone oxidoreductase subunit A8)
- NDUFA9 (NADH:ubiquinone oxidoreductase subunit A9)
- NDUFAB1 (NADH:ubiquinone oxidoreductase subunit AB1)
- NDUFAF1 (NADH:ubiquinone oxidoreductase complex assembly factor 1)
- NDUFAF2 (NADH:ubiquinone oxidoreductase complex assembly factor 2)
- NDUFAF3 (NADH:ubiquinone oxidoreductase complex assembly factor 3)
- NDUFAF4 (NADH:ubiquinone oxidoreductase complex assembly factor 4)
- NDUFAF5 (NADH:ubiquinone oxidoreductase complex assembly factor 5)
- NDUFAF6 (NADH:ubiquinone oxidoreductase complex assembly factor 6)
- NDUFAF7 (NADH:ubiquinone oxidoreductase complex assembly factor 7)
- NDUFAF8 (NADH:ubiquinone oxidoreductase complex assembly factor 8)
- NDUFB1 (NADH:ubiquinone oxidoreductase subunit B1)
- NDUFB10 (NADH:ubiquinone oxidoreductase subunit B10)
- NDUFB11 (NADH:ubiquinone oxidoreductase subunit B11)
- NDUFB2 (NADH:ubiquinone oxidoreductase subunit B2)
- NDUFB3 (NADH:ubiquinone oxidoreductase subunit B3)
- NDUFB4 (NADH:ubiquinone oxidoreductase subunit B4)
- NDUFB5 (NADH:ubiquinone oxidoreductase subunit B5)
- NDUFB6 (NADH:ubiquinone oxidoreductase subunit B6)
- NDUFB7 (NADH:ubiquinone oxidoreductase subunit B7)
- NDUFB8 (NADH:ubiquinone oxidoreductase subunit B8)
- NDUFB9 (NADH:ubiquinone oxidoreductase subunit B9)
- NDUFC1 (NADH:ubiquinone oxidoreductase subunit C1)
- NDUFC2 (NADH:ubiquinone oxidoreductase subunit C2)
- NDUFS1 (NADH:ubiquinone oxidoreductase core subunit S1)
- NDUFS2 (NADH:ubiquinone oxidoreductase core subunit S2)
- NDUFS3 (NADH:ubiquinone oxidoreductase core subunit S3)
- NDUFS4 (NADH:ubiquinone oxidoreductase subunit S4)
- NDUFS5 (NADH:ubiquinone oxidoreductase subunit S5)
- NDUFS6 (NADH:ubiquinone oxidoreductase subunit S6)
- NDUFS7 (NADH:ubiquinone oxidoreductase core subunit S7)
- NDUFS8 (NADH:ubiquinone oxidoreductase core subunit S8)
- NDUFV1 (NADH:ubiquinone oxidoreductase core subunit V1)
- NDUFV2 (NADH:ubiquinone oxidoreductase core subunit V2)
- NDUFV3 (NADH:ubiquinone oxidoreductase subunit V3)
- NFS1 (NFS1 cysteine desulfurase)
- NUBPL (NUBP iron-sulfur cluster assembly factor, mitochondrial)
- OXA1L (OXA1L mitochondrial inner membrane insertase)
- PET100 (PET100 cytochrome c oxidase chaperone)
- PET117 (PET117 cytochrome c oxidase chaperone)
- PNKD (PNKD metallo-beta-lactamase domain containing)
- PYURF (PIGY upstream open reading frame)
- RAB5IF (RAB5 interacting factor)
- SCO1 (synthesis of cytochrome C oxidase 1)
- SCO2 (synthesis of cytochrome C oxidase 2)
- SDHA (succinate dehydrogenase complex flavoprotein subunit A)
- SDHB (succinate dehydrogenase complex iron sulfur subunit B)
- SDHC (succinate dehydrogenase complex subunit C)
- SDHD (succinate dehydrogenase complex subunit D)
- SFXN4 (sideroflexin 4)
- SLC25A11 (solute carrier family 25 member 11)
- SLC25A12 (solute carrier family 25 member 12)
- SLC25A13 (solute carrier family 25 member 13)
- SLC25A18 (solute carrier family 25 member 18)
- SLC25A22 (solute carrier family 25 member 22)
- SMIM20 (small integral membrane protein 20)
- SURF1 (SURF1 cytochrome c oxidase assembly factor)
- TACO1 (translational activator of cytochrome c oxidase I)
- TIMM21 (translocase of inner mitochondrial membrane 21)
- TIMMDC1 (translocase of inner mitochondrial membrane domain containing 1)
- TMEM126A (transmembrane protein 126A)
- TMEM126B (transmembrane protein 126B)
- TMEM177 (transmembrane protein 177)
- TMEM186 (transmembrane protein 186)
- TMEM223 (transmembrane protein 223)
- TRAP1 (TNF receptor associated protein 1)
- TTC19 (tetratricopeptide repeat domain 19)
- UQCC1 (ubiquinol-cytochrome c reductase complex assembly factor 1)
- UQCC2 (ubiquinol-cytochrome c reductase complex assembly factor 2)
- UQCC3 (ubiquinol-cytochrome c reductase complex assembly factor 3)
- UQCC5 (ubiquinol-cytochrome c reductase complex assembly factor 5)
- UQCC6 (ubiquinol-cytochrome c reductase complex assembly factor 6)
- UQCR10 (ubiquinol-cytochrome c reductase, complex III subunit X)
- UQCR11 (ubiquinol-cytochrome c reductase, complex III subunit XI)
- UQCRB (ubiquinol-cytochrome c reductase binding protein)
- UQCRC1 (ubiquinol-cytochrome c reductase core protein 1)
- UQCRC2 (ubiquinol-cytochrome c reductase core protein 2)
- UQCRFS1 (ubiquinol-cytochrome c reductase, Rieske iron-sulfur polypeptide 1)
- UQCRH (ubiquinol-cytochrome c reductase hinge protein)
- UQCRQ (ubiquinol-cytochrome c reductase complex III subunit VII)

Gene set: Respiratory electron transport
Link: https://reactome.org/PathwayBrowser/#/R-HSA-611105
